Organism: Xenopus tropicalis
Source: Gene Ontology annotations
Aspect: molecular function
Evidence codes: ISS sequence or structural similarity

Genes annotated directly (1):
- hdac3 (histone deacetylase 3): enables, ISS

GO term: histone isonicotinyllysine deisonicotinylase activity
Catalysis of the reaction: N(6)-isonicotinyl-L-lysyl-[protein] + H2O = isonicotinate + L-lysyl-[protein].
Identifier: GO:0140229
Parent terms: is a histone modifying activity
